# Slfn5

Organism: Mus musculus
Source: miEAA, miRTarBase mature

microRNAs (9):
mmu-miR-329-3p, mmu-miR-3473d, mmu-miR-362-3p, mmu-miR-466f-3p, mmu-miR-466i-3p, mmu-miR-466m-3p, mmu-miR-466o-3p, mmu-miR-674-5p, mmu-miR-717
